Vascular occlusion
Homo sapiens, DisGeNET, all sources

UMLS: C1096458
Class: Disease or Syndrome

Score below 0.1, mostly text-mined (30):
SERPINE1, CRP, PGF, PLAT, BMPR2, CTNNB1, EDN1, EPO, FLT1, GDNF, HK2, IGF1, MIP, MTHFR, P4HB, PIK3CG, PLAU, PPBP, PROC, SCD, CCL2, SELP, TGFB3, THBS1, TNF,
TYMS, VEGFA, FZD9, PPARGC1A, SPIN1
